Set: GOBP_REGULATION_OF_ICOSANOID_SECRETION
Species: Mus musculus
Database: MSigDB 2026.2.Mm, GO biological process
Description: regulation of icosanoid secretion
Exact source: GO:0032303

Members (27):
Atp5pf Hrh3 Edn1 Pla2g6 Acsl4 Pla2g3 Oxt Avpr1b Mapk9 Hrh2 Mif Pla2g4a Cyp4f15 Il1a Pla2r1 Sstr4 Map2k6 Tnfrsf11a Pla2g10 Syk Il1b P2rx7 Ntsr1 Ptges P2ry2
Agtr2 Tnfsf11
